Organism: Homo sapiens
Source: miEAA, miRPathDB GO Molecular function mature

microRNAs (8):
hsa-miR-101-3p hsa-miR-144-3p hsa-miR-16-1-3p hsa-miR-19a-3p hsa-miR-19b-3p hsa-miR-548g-3p hsa-miR-657 hsa-miR-6809-3p

microRNA set: poly(G) binding
